# [hydroxymethylglutaryl-CoA reductase (NADPH)] kinase activity

Organism: Macaca mulatta
Source: Gene Ontology annotations
Aspect: molecular function
Evidence codes: IEA electronic annotation

Catalysis of the reaction: [3-hydroxy-3-methylglutaryl-CoA reductase (NADPH)] + ATP = [3-hydroxy-3-methylglutaryl-CoA reductase (NADPH)] phosphate + ADP.

Genes annotated directly (2):
- PRKAA2 (protein kinase AMP-activated catalytic subunit alpha 2): enables, IEA
- PRKAA1 (protein kinase AMP-activated catalytic subunit alpha 1): enables, IEA

Identifier: GO:0047322
Parent terms: is a protein serine/threonine kinase activity
